Disease: benign recurrent intrahepatic cholestasis 2
Species: Homo sapiens
Database: Alliance of Genome Resources disease annotations
Description: A benign recurrent intrahepatic cholestasis characterized by autosomal recessive inheritance that has material basis in mutation in the ABCB11 gene on chromosome 2q31.
Identifier: DOID:0070232
Synonyms: benign recurrent intrahepatic cholestasis 2 (BRIC2); benign recurrent intrahepatic cholestasis type 2; BRIC2; BRIC type 2
Parent terms: is a autosomal recessive disease; is a benign recurrent intrahepatic cholestasis
Evidence codes: IAGP association of genotype and phenotype

Associated genes (1):
- ABCB11 (ATP binding cassette subfamily B member 11): implicated, IAGP
